GO term: negative regulation of RNA biosynthetic process
Species: Bos taurus
Database: Gene Ontology annotations
Description: Any process that stops, prevents or reduces the frequency, rate or extent of RNA biosynthetic process.
Identifier: GO:1902679
Synonyms: down regulation of RNA anabolism; down regulation of RNA biosynthesis; down regulation of RNA biosynthetic process; down regulation of RNA formation; down regulation of RNA synthesis; down-regulation of RNA anabolism
Parent terms: is a negative regulation of macromolecule biosynthetic process; is a negative regulation of RNA metabolic process; is a regulation of RNA biosynthetic process
Regulates: negatively regulates RNA biosynthetic process
Child terms with annotated genes: negative regulation of single stranded viral RNA replication via double stranded DNA intermediate (4); negative regulation of DNA-templated transcription (787)
Aspect: biological process
Further genes annotated only to more specific terms: 788
Evidence codes: IEA electronic annotation

Genes annotated directly (1):
- INPP5K (inositol polyphosphate-5-phosphatase K): involved in, IEA
